Curated Gene Ontology annotations of one organism
Evidence codes: IDA direct assay; ISS sequence or structural similarity

carbohydrate catabolic process (biological process, GO:0016052)
- rspA (D-galactonate dehydratase family member RspA): involved in, IDA PMID:24697546

gluconate dehydratase activity (molecular function, GO:0047929)
- rspA: enables, IDA PMID:24697546

magnesium ion binding (molecular function, GO:0000287)
- rspA: enables, IDA PMID:24697546

phosphoenolpyruvate-glycerone phosphotransferase activity (molecular function, GO:0047324)
- dhaM (PEP-dependent dihydroxyacetone kinase, phosphoryl donor subunit DhaM): enables, ISS

Organism: Pantoea ananatis LMG 20103
